Organism: Homo sapiens
Source: Human Protein Atlas

Genes (47):
- ADAMTS13 (ADAM metallopeptidase with thrombospondin type 1 motif 13)
- ANXA5 (annexin A5)
- ANXA8 (annexin A8)
- CPB2 (carboxypeptidase B2)
- ENPP4 (ectonucleotide pyrophosphatase/phosphodiesterase 4)
- F10
- F11
- F12
- F13A1
- F13B
- F2
- F2R
- F2RL2
- F2RL3 (F2R like thrombin or trypsin receptor 3)
- F3
- F5
- F7
- F8
- F9
- FGA (fibrinogen alpha chain)
- FGB (fibrinogen beta chain)
- FGG (fibrinogen gamma chain)
- GP1BA (glycoprotein Ib platelet subunit alpha)
- GP1BB (glycoprotein Ib platelet subunit beta)
- GP5 (glycoprotein V platelet)
- GP6 (glycoprotein VI platelet)
- GP9 (glycoprotein IX platelet)
- HRG (histidine rich glycoprotein)
- KLKB1 (kallikrein B1)
- KNG1 (kininogen 1)
- P2RY1 (purinergic receptor P2Y1)
- P2RY12 (purinergic receptor P2Y12)
- PLAU (plasminogen activator, urokinase)
- PLG (plasminogen)
- PROC
- PROCR (protein C receptor)
- PROS1 (protein S)
- PROZ (protein Z, vitamin K dependent plasma glycoprotein)
- SERPINA1 (serpin family A member 1)
- SERPINA10 (serpin family A member 10)
- SERPINC1 (serpin family C member 1)
- SERPIND1 (serpin family D member 1)
- SERPING1 (serpin family G member 1)
- TFPI (tissue factor pathway inhibitor)
- TFPI2 (tissue factor pathway inhibitor 2)
- THBD (thrombomodulin)
- VWF (von Willebrand factor)

Gene class: Blood coagulation
